Organism: Candida albicans SC5314
Source: Candida Genome Database phenotype annotations

Genes whose perturbation gives this phenotype (1):
- BGL2 (glucan 1,3-beta-glucosidase): null, homozygous diploid, classical genetics, normal cell wall beta-1,3-glucan PMID:9043114

Phenotype: chemical compound accumulation: normal ((1->3)-beta-D-glucan)
Parent terms: is a chemical compound accumulation: normal
